Disease: Non-specific syndromic intellectual disability
Species: Homo sapiens
Database: Orphanet rare diseases and associated genes
Description: A rare genetic intellectual disability characterized by the association of intellectual disability with variable other anomalies in the absence of a well-characterized syndrome. Associated abnormalities may include facial dysmorphism, neurological signs and symptoms, behavioral problems, and abnormalities of various other organ systems.
Identifier: ORPHA:528084
Parent terms: is a Rare genetic intellectual disability; is a Rare intellectual disability

Associated genes (113):
- ACTL6A (actin like 6A): disease-causing germline mutation(s) (loss of function), PMID:29728705
- ACTL6B (actin like 6B): disease-causing germline mutation(s), PMID:31031012
- ADGRL1 (adhesion G protein-coupled receptor L1): disease-causing germline mutation(s), PMID:35907405
- AGO1 (argonaute RISC component 1): disease-causing germline mutation(s), PMID:34930816
- AGO2 (argonaute RISC catalytic component 2): disease-causing germline mutation(s) (loss of function), PMID:33199684
- AP1G1 (adaptor related protein complex 1 subunit gamma 1): disease-causing germline mutation(s), PMID:34102099
- ATP2B1 (ATPase plasma membrane Ca2+ transporting 1): disease-causing germline mutation(s), PMID:35358416
- ATP6V0A1 (ATPase H+ transporting V0 subunit a1): disease-causing germline mutation(s), PMID:33833240
- ATP9A (ATPase phospholipid transporting 9A): disease-causing germline mutation(s), PMID:34379057
- BAP1 (BRCA1 associated deubiquitinase 1): disease-causing germline mutation(s), PMID:35051358
- BCORL1 (BCL6 corepressor like 1): disease-causing germline mutation(s), PMID:30941876
- BRWD3 (bromodomain and WD repeat domain containing 3): disease-causing germline mutation(s), PMID:36414205
- CACNA1C (calcium voltage-gated channel subunit alpha1 C): disease-causing germline mutation(s), PMID:30513141
- CAPRIN1 (cell cycle associated protein 1): disease-causing germline mutation(s) (loss of function), PMID:35979925
- CCDC32 (coiled-coil domain containing 32): disease-causing germline mutation(s), PMID:32307552
- CDK8 (cyclin dependent kinase 8): disease-causing germline mutation(s), PMID:30905399
- CERT1 (ceramide transporter 1): disease-causing germline mutation(s), PMID:36976648
- CHD5 (chromodomain helicase DNA binding protein 5): disease-causing germline mutation(s) (loss of function), PMID:33944996
- CLCN3 (Cl-/H+ antiporter 3): disease-causing germline mutation(s), PMID:34186028
- CNOT1 (CCR4-NOT transcription complex subunit 1): disease-causing germline mutation(s), PMID:32553196
- CNOT3 (CCR4-NOT transcription complex subunit 3): disease-causing germline mutation(s), PMID:31201375
- CPSF3 (cleavage and polyadenylation specific factor 3): disease-causing germline mutation(s), PMID:35121750
- CSNK2A1 (casein kinase 2 alpha 1): disease-causing germline mutation(s), PMID:27048600
- CTR9 (CTR9 component of Paf1/RNA polymerase II complex): disease-causing germline mutation(s), PMID:35499524 PMID:35717577
- DDX6 (DEAD-box helicase 6): disease-causing germline mutation(s), PMID:31422817
- DLG4 (discs large MAGUK scaffold protein 4): disease-causing germline mutation(s), PMID:33597769
- DOCK3 (dedicator of cytokinesis 3): disease-causing germline mutation(s) (loss of function), PMID:30976111
- DOHH (deoxyhypusine hydroxylase): disease-causing germline mutation(s), PMID:35858628
- DPYSL5 (dihydropyrimidinase like 5): disease-causing germline mutation(s) (loss of function), PMID:33894126
- EEF1A2 (eukaryotic translation elongation factor 1 alpha 2): disease-causing germline mutation(s), PMID:24697219
- EIF4A2 (eukaryotic translation initiation factor 4A2): disease-causing germline mutation(s) (loss of function), PMID:36528028
- EIF5A (eukaryotic translation initiation factor 5A): disease-causing germline mutation(s) (loss of function), PMID:33547280
- EMC10 (ER membrane protein complex subunit 10): disease-causing germline mutation(s), PMID:33531666
- FAM50A (family with sequence similarity 50 member A): disease-causing germline mutation(s), PMID:32703943
- FBXO11 (F-box protein 11): disease-causing germline mutation(s), PMID:30679813
- FBXW11 (F-box and WD repeat domain containing 11): disease-causing germline mutation(s), PMID:31402090
- FBXW7 (F-box and WD repeat domain containing 7): disease-causing germline mutation(s), PMID:35395208
- GNB2 (G protein subunit beta 2): disease-causing germline mutation(s), PMID:34183358
- GRIA4 (glutamate ionotropic receptor AMPA type subunit 4): disease-causing germline mutation(s), PMID:29220673
- GRIK2 (glutamate ionotropic receptor kainate type subunit 2): disease-causing germline mutation(s) (loss of function), PMID:34375587
- HNRNPC (heterogeneous nuclear ribonucleoprotein C): disease-causing germline mutation(s), PMID:20385823 PMID:30537371
- HS2ST1 (heparan sulfate 2-O-sulfotransferase 1): disease-causing germline mutation(s), PMID:33159882
- HTT (huntingtin): disease-causing germline mutation(s), PMID:26740508
- HUWE1 (HECT, UBA and WWE domain containing E3 ubiquitin protein ligase 1): disease-causing germline mutation(s), PMID:29180823
- JARID2 (jumonji and AT-rich interaction domain containing 2): disease-causing germline mutation(s), PMID:33077894
- KAT8 (lysine acetyltransferase 8): disease-causing germline mutation(s), PMID:31794431
- KDM2B (lysine demethylase 2B): disease-causing germline mutation(s), PMID:36322151
- KDM4B (lysine demethylase 4B): disease-causing germline mutation(s), PMID:33232677
- KDM6B (lysine demethylase 6B): disease-causing germline mutation(s) (loss of function), PMID:37196654
- KMT2B (lysine methyltransferase 2B): disease-causing germline mutation(s), PMID:33150406
- KMT2E (lysine methyltransferase 2E (inactive)): disease-causing germline mutation(s), PMID:31079897
- LMBRD2 (LMBR1 domain containing 2): disease-causing germline mutation(s), PMID:32820033
- MADD (MAP kinase activating death domain): disease-causing germline mutation(s), PMID:32761064
- MAN2C1 (mannosidase alpha class 2C member 1): disease-causing germline mutation(s), PMID:35045343
- MAPK8IP3 (mitogen-activated protein kinase 8 interacting protein 3): disease-causing germline mutation(s), PMID:30612693
- MARK2 (microtubule affinity regulating kinase 2): disease-causing germline mutation(s), PMID:39419027
- MED12L (mediator complex subunit 12L): disease-causing germline mutation(s), PMID:31155615
- MED13 (mediator complex subunit 13): disease-causing germline mutation(s), PMID:29740699
- MSL2 (MSL complex subunit 2): disease-causing germline mutation(s), PMID:38815585
- MTSS2 (MTSS I-BAR domain containing 2): disease-causing germline mutation(s), PMID:36067766 PMID:39890443
- MYCBP2 (MYC binding protein 2): disease-causing germline mutation(s) (loss of function), PMID:36200388
- NAA15 (N-alpha-acetyltransferase 15, NatA auxiliary subunit): disease-causing germline mutation(s) (loss of function), PMID:29656860
- NCKAP1 (NCK associated protein 1): disease-causing germline mutation(s), PMID:33157009
- NOVA2 (NOVA alternative splicing regulator 2): disease-causing germline mutation(s), PMID:32197073
- NRCAM (neuronal cell adhesion molecule): disease-causing germline mutation(s), PMID:35108495
- NTNG1 (netrin G1): disease-causing germline mutation(s), PMID:31668703
- NTNG2 (netrin G2): disease-causing germline mutation(s), PMID:31668703
- OTUD5 (OTU deubiquitinase 5): disease-causing germline mutation(s), PMID:33131077
- PAK3 (p21 (RAC1) activated kinase 3): disease-causing germline mutation(s) (loss of function), PMID:18523455
- PALS1 (protein associated with LIN7 1, MAGUK p55 family member): disease-causing germline mutation(s), PMID:33073849
- PCDHGC4 (protocadherin gamma subfamily C, 4): disease-causing germline mutation(s), PMID:34244665
- PGM2L1 (phosphoglucomutase 2 like 1): disease-causing germline mutation(s), PMID:33979636
- PLXNA1 (plexin A1): disease-causing germline mutation(s), PMID:34054129
- PRPF8 (pre-mRNA processing factor 8): disease-causing germline mutation(s) (loss of function), PMID:35543142
- PSMD12 (proteasome 26S subunit, non-ATPase 12): disease-causing germline mutation(s), PMID:28132691 PMID:30421579
- PTPN23 (protein tyrosine phosphatase non-receptor type 23): disease-causing germline mutation(s), PMID:31395947
- PUS7 (pseudouridine synthase 7): disease-causing germline mutation(s), PMID:30778726
- RAC3 (Rac family small GTPase 3): disease-causing germline mutation(s), PMID:30293988
- RALA (RAS like proto-oncogene A): disease-causing germline mutation(s), PMID:30500825
- RLIM (ring finger protein, LIM domain interacting): disease-causing germline mutation(s), PMID:25644381 PMID:29728705
- RNF2 (ring finger protein 2): disease-causing germline mutation(s), PMID:33864376
- RORA (RAR related orphan receptor A): disease-causing germline mutation(s), PMID:29656859
- SCAF4 (SR-related CTD associated factor 4): disease-causing germline mutation(s) (loss of function), PMID:32730804
- SETD1A (SET domain containing 1A, histone lysine methyltransferase): disease-causing germline mutation(s), PMID:32346159
- SETD5 (SET domain containing 5): disease-causing germline mutation(s), PMID:28881385 PMID:39603091
- SIAH1 (siah E3 ubiquitin protein ligase 1): disease-causing germline mutation(s), PMID:32430360
- SPTBN1 (spectrin beta, non-erythrocytic 1): disease-causing germline mutation(s), PMID:34211179
- SRCAP (Snf2 related CREBBP activator protein): disease-causing germline mutation(s), PMID:33909990
- SVBP (small vasohibin binding protein): disease-causing germline mutation(s) (loss of function), PMID:30607023
- SYNCRIP (synaptotagmin binding cytoplasmic RNA interacting protein): disease-causing germline mutation(s), PMID:34157790
- TAF4 (TATA-box binding protein associated factor 4): disease-causing germline mutation(s) (loss of function), PMID:35904126
- TANC2 (tetratricopeptide repeat, ankyrin repeat and coiled-coil containing 2): disease-causing germline mutation(s), PMID:31616000
- TBR1 (T-box brain transcription factor 1): disease-causing germline mutation(s), PMID:29288087 PMID:30268909
- TCF20 (transcription factor 20): disease-causing germline mutation(s), PMID:30909959
- TCF7L2 (transcription factor 7 like 2): disease-causing germline mutation(s), PMID:34003604
- TIAM1 (TIAM Rac1 associated GEF 1): disease-causing germline mutation(s) (loss of function), PMID:35240055
- TMEM222 (transmembrane protein 222): disease-causing germline mutation(s), PMID:33824500
- TNRC6B (trinucleotide repeat containing adaptor 6B): disease-causing germline mutation(s), PMID:32152250
- TRAPPC4 (trafficking protein particle complex subunit 4): disease-causing germline mutation(s), PMID:30690204
- TRIP12 (thyroid hormone receptor interactor 12): disease-causing germline mutation(s), PMID:28251352
- TRMT1 (tRNA methyltransferase 1): disease-causing germline mutation(s), PMID:30289604
- UBR7 (ubiquitin protein ligase E3 component n-recognin 7): disease-causing germline mutation(s), PMID:33340455
- UPF1 (UPF1 RNA helicase and ATPase): disease-causing germline mutation(s), PMID:39571789
- WARS1 (tryptophanyl-tRNA synthetase 1): disease-causing germline mutation(s), PMID:35815345
- WASF1 (WASP family member 1): disease-causing germline mutation(s), PMID:29961568
- WDFY3 (WD repeat and FYVE domain containing 3): disease-causing germline mutation(s) (loss of function), PMID:31327001
- XPO1 (exportin 1): disease-causing germline mutation(s), PMID:40819229
- ZMIZ1 (zinc finger MIZ-type containing 1): disease-causing germline mutation(s), PMID:30639322
- ZMYM2 (zinc finger MYM-type containing 2): disease-causing germline mutation(s) (loss of function), PMID:32891193
- ZNF142 (zinc finger protein 142): disease-causing germline mutation(s), PMID:35618198 PMID:35616059
- ZNF292 (zinc finger protein 292): disease-causing germline mutation(s), PMID:31723249
- ZNF526 (zinc finger protein 526): disease-causing germline mutation(s), PMID:33397746
- ZNF699 (zinc finger protein 699): disease-causing germline mutation(s), PMID:33875846
